Compound: TIOPRONIN
Species: Homo sapiens
Database: Probes & Drugs

Targets (8):
- ALDH1A1 (aldehyde dehydrogenase 1 family member A1): biochemical pActivity 4.75
- ACE (angiotensin I converting enzyme): biochemical pActivity 5.72
- LMNA (lamin A/C): biochemical pActivity 4.45
- TDP1 (tyrosyl-DNA phosphodiesterase 1): biochemical pActivity 6.0
- BLANDM-1: biochemical pActivity 4.08
- MAPT (microtubule associated protein tau): biochemical pActivity 4.65
- PTGS2 (prostaglandin-endoperoxide synthase 2): biochemical pActivity 5.8
- PTGS1 (prostaglandin-endoperoxide synthase 1): biochemical pActivity 5.48
